OVISE
Homo sapiens, Harmonizome dataset Sanger Dependency Map Cancer Cell Line Proteomics

cell line derived from Ovarian Carcinoma Metastasis (Cell Model Passports, SIDM00564)

Link: https://cellmodelpassports.sanger.ac.uk/passports/SIDM00564
Set type: cell line
Association: gene-cell line associations by differential expression of genes across cell lines
Measurement: protein expression by mass spectrometry

Higher abundance (100):
SDF2, POLDIP2, DDX21, HPSE, MYOF, EPB41L5, CLPX, MFGE8, COL4A1, RAB34, ABCC1, SLC7A5, UXS1, DNAJC10, TMED2, RAB11B, YES1, EHHADH, BCL2L12, COX19, RRP1, ITM2B, SF3B1, SARS2, MYADM,
HM13, ACTN2, RDH13, CEBPZ, DDX52, FTSJ3, NLRP2, AGRN, PTPRJ, ADCY9, ERAL1, ATF6B, FN3KRP, SSR3, CPM, DAP3, ADAM10, CDC42BPB, GNAI1, VDAC3, DDX39A, SLC30A1, CCDC47, TOMM22, CDKAL1,
SFT2D2, YIPF6, SLC35F6, TRIAP1, FDXR, ECH1, VPS37C, TIMM50, PDE3A, RALB, LMAN2, TMEM245, CHTOP, TMEM205, RAC1, PNPT1, PRKCSH, NUB1, NOC2L, BUB1B, PDIA5, GCDH, RNPS1, SF3B3, TXNDC12,
SPINT2, SLC44A2, HNRNPH2, RAB5C, SEC61B, FASTKD5, STEAP3, RAB9A, CALR, TMED9, LAMA3, LNPEP, PTBP2, MCU, DDX18, SLC3A2, GLUD1, SON, DAPK1, RAB24, NIFK, ISOC2, DNAJB11, POLA1, LAMC1

Lower abundance (97):
SFXN2, KDM3B, HECTD1, CEP170, HMGN5, NCK1, CD99, MYL6B, OTUD6B, PAPOLA, UBXN6, CALML3, SPTA1, NAE1, PTPN12, CCND1, EXOC8, NEK9, CMTR1, MCM10, RANBP9, TOMM34, CHTF8, MLLT1, BCAR1,
FHOD1, SMAD5, ZFAND1, NPLOC4, SIKE1, CNOT6L, DNAJC17, SCARF2, SAP30, COPG2, BLOC1S1, PDLIM4, AFG2A, SIRT6, HIF1AN, BIN1, GTF2F2, TAF9, RFXAP, HMMR, HAUS6, ANO1, AGR3, NCK2, WDR70,
RAPH1, ZNHIT3, PLEKHA7, VPS28, ACAP2, PEX19, FERMT1, TOM1L1, HOMER3, RABEP2, USP48, RABGEF1, IFT140, RAPGEF2, FADD, PRDM15, BLOC1S3, PAIP1, COMMD4, VIS1, PAPSS1, PRIM1, DNM1P26, CERS1, NQO2,
FGFBP1, ASPA, HMBS, SGSH, MEPCE, IRAK2, NCDN, RABL6, POP7, DOHH, GID8, BSPRY, CASP3, XIAP, PSMG4, FTO, UBE2C, NUBP2, LRRC40, FLI1, PCYT2, UBR7
